microRNA set: chr15 155314801 155366755
Species: Sus scrofa
Database: miEAA, miRBase Cluster precursor

microRNAs (3):
- ssc-mir-9847-1
- ssc-mir-9844
- ssc-mir-9791-2
